# METHOHEXITAL

Organism: Homo sapiens
Source: Probes & Drugs

Targets (16):
- GABRA1 (gamma-aminobutyric acid type A receptor subunit alpha1): positive allosteric modulator; drug target
- GABRA2 (gamma-aminobutyric acid type A receptor subunit alpha2): positive allosteric modulator; drug target
- GABRA3 (gamma-aminobutyric acid type A receptor subunit alpha3): positive allosteric modulator; drug target
- GABRA4 (gamma-aminobutyric acid type A receptor subunit alpha4): positive allosteric modulator; drug target
- GABRA5 (gamma-aminobutyric acid type A receptor subunit alpha5): positive allosteric modulator; drug target
- GABRA6 (gamma-aminobutyric acid type A receptor subunit alpha6): positive allosteric modulator; drug target
- GABRB1 (gamma-aminobutyric acid type A receptor subunit beta1): positive allosteric modulator; drug target
- GABRB2 (gamma-aminobutyric acid type A receptor subunit beta2): positive allosteric modulator; drug target
- GABRB3 (gamma-aminobutyric acid type A receptor subunit beta3): positive allosteric modulator; drug target
- GABRD (gamma-aminobutyric acid type A receptor subunit delta): positive allosteric modulator; drug target
- GABRE (gamma-aminobutyric acid type A receptor subunit epsilon): positive allosteric modulator; drug target
- GABRG1 (gamma-aminobutyric acid type A receptor subunit gamma1): positive allosteric modulator; drug target
- GABRG2 (gamma-aminobutyric acid type A receptor subunit gamma2): positive allosteric modulator; drug target
- GABRG3 (gamma-aminobutyric acid type A receptor subunit gamma3): positive allosteric modulator; drug target
- GABRP (gamma-aminobutyric acid type A receptor subunit pi): positive allosteric modulator; drug target
- GABRQ (gamma-aminobutyric acid type A receptor subunit theta): positive allosteric modulator; drug target
